LINC01903
Homo sapiens, Enrichr library lncHUB lncRNA Co-Expression

Set type: genes whose expression correlates most with the named gene across public RNA-seq samples
Resource: https://amp.pharm.mssm.edu/lnchub/

Genes (100):
S100A2 RPL36 TCF15 TRIR NUDT1 ALG1L1P EMC3 GSTM1 MPND CIMAP1D KRTAP22-1 UQCC3 DOHH OR2A12 ANAPC11 TPGS1 PTTG2 FBXL15 REX1BD UQCR11 KRTAP19-2 MRPL12 ZNHIT2 OR6B2 CORT
MCRIP1 GSTM2 LTO1 PSMC1 NDUFA13 TMEM191B ZNF524 ADAT3 FDX2 SAC3D1 SLC61A1 NDUFAF8 TEX29 TIMM8A ARPC4 KRT7 GPATCH3 OR8A1 MRPL54 MZT2B CDC26 MZT2A NR2C2AP TIMM13 MIIP
RAD9A TMEM160 SCAND1 FKBPL COA8 INKA1 OR6B1 GGTLC3 NUDT18 ALKBH7 MICOS13 LRFN2 LBHD1 AKR1E2 MKRN2OS LAMTOR4 CSTL1 PDZD7 KRTAP5-10 TEDC1 AURKAIP1 UBALD2 JOSD2 CBY2 PEX11G
CCDC134 PGP NICOL1 LRRC45 TMSB10 LSM7 RNF25 ISG15 ATG7 RRP7A FAM174C COPS9 EMC9 EXOSC4 SAXO5 SPRN CCDC85B KRTAP5-9 MRPL27 DEFB126 ACTL10 TMEM102 TSSC4 OR52B4 ZNF593
